microRNA set: Fanconi anemia pathway
Species: Mus musculus
Database: miEAA, KEGG mature

microRNAs (92):
- mmu-miR-9-5p
- mmu-miR-17-5p
- mmu-miR-124-3p
- mmu-miR-546
- mmu-miR-5125
- mmu-miR-1a-3p
- mmu-miR-3064-5p
- mmu-miR-15a-5p
- mmu-miR-294-3p
- mmu-miR-329-3p
- mmu-miR-3473d
- mmu-miR-1971
- mmu-miR-129-2-3p
- mmu-miR-674-5p
- mmu-miR-128-3p
- mmu-miR-467f
- mmu-miR-3097-3p
- mmu-miR-665-3p
- mmu-miR-3065-5p
- mmu-miR-5101
- mmu-miR-3089-5p
- mmu-miR-3085-3p
- mmu-miR-129-5p
- mmu-miR-3470a
- mmu-miR-6715-3p
- mmu-miR-706
- mmu-miR-544-5p
- mmu-miR-151-3p
- mmu-miR-5113
- mmu-miR-30e-5p
- mmu-miR-23b-3p
- mmu-miR-28b
- mmu-miR-7b-5p
- mmu-miR-298-5p
- mmu-miR-509-5p
- mmu-miR-10a-5p
- mmu-miR-3110-5p
- mmu-miR-375-3p
- mmu-miR-148a-3p
- mmu-miR-3474
- mmu-miR-291a-3p
- mmu-miR-1896
- mmu-miR-5127
- mmu-miR-6380
- mmu-miR-105
- mmu-miR-362-5p
- mmu-miR-5135
- mmu-miR-149-5p
- mmu-miR-3084-3p
- mmu-miR-466q
- mmu-miR-340-5p
- mmu-miR-3082-5p
- mmu-miR-129-1-3p
- mmu-miR-342-3p
- mmu-miR-3473c
- mmu-miR-3064-3p
- mmu-miR-34a-5p
- mmu-miR-302a-3p
- mmu-miR-5617-5p
- mmu-miR-3113-5p
- mmu-miR-1195
- mmu-miR-1981-5p
- mmu-miR-713
- mmu-miR-5133
- mmu-miR-466f-3p
- mmu-miR-150-5p
- mmu-miR-6997-3p
- mmu-miR-3109-3p
- mmu-miR-1199-5p
- mmu-miR-136-5p
- mmu-miR-876-5p
- mmu-miR-152-3p
- mmu-miR-302b-3p
- mmu-miR-362-3p
- mmu-miR-717
- mmu-miR-3961
- mmu-miR-148b-3p
- mmu-miR-28c
- mmu-miR-466o-3p
- mmu-miR-377-3p
- mmu-miR-181a-5p
- mmu-miR-3470b
- mmu-miR-302d-3p
- mmu-miR-466m-3p
- mmu-miR-295-3p
- mmu-miR-466i-3p
- mmu-miR-709
- mmu-miR-339-5p
- mmu-miR-669c-3p
- mmu-miR-3102-5p
- mmu-miR-146a-5p
- mmu-miR-10b-5p
